Organism: Homo sapiens
Source: Harmonizome dataset CCLE Cell Line Gene Expression Profiles
Set type: cell line
Association: gene-cell line associations by differential expression of gene across cell lines
Measurement: gene expression by microarray

High expression (617):
BPI, CD300LF, TSPOAP1, GAPT, NMNAT3, EXOSC7, PIWIL4, PHF7, AMPD3, NME6, KCNAB2, TMC8, HSPBAP1, DLEU1, LRPAP1, EIF4E3, QTGAL, GFI1, HELB, ROPN1L, CLEC5A, CEACAM4, TFAP2E, HK3, SERPINB10,
TMEM216, LOC401320, SLC26A6, ATG7, ABRACL, SS18L2, DGKZ, PRKCD, TRAV9-2, LOC100507642, TEX264, ATG3, LTV1, SMG7-AS1, MAPKAPK3, CLEC12A, HESX1, TESC, C1orf216, JDP2, SERPINB1, NAGPA, VASP, SYNJ2, HNRNPA3P1,
CSF3R, SLC22A16, CXCR2, FCN1, ZDHHC3, LGALS12, PLB1, NRROS, FAM78A, GRAMD4, AZI2, CALHM6, FUT4, ZNF438, PSTPIP1, ABTB1, BRPF1, SUCNR1, PADI4, LILRA2, LOC100506882, C5orf63, FUT7, ZNF852, CCL7,
RASSF2, GHRL, F13A1, ADGRG3, IPCEF1, DEFA4, ADAT2, TMEM217, DLX4, CPNE2, FOXP1-IT1, CDADC1, PIK3CB, MFSD1, LRP3, ENGASE, FBXO9, ZNF660, RAB32, KAT2A, IL18RAP, TRIM14, NXF3, RBM17, MYCBP2,
AZU1, AGTPBP1, APPL1, HCST, SLC26A8, RNASEH2B, PNPLA1, ADORA3, EFTUD2, CWC27, NBEAL2, RNASEL, RIOK1, TNFSF13B, RHOU, LGALS9, SLC36A1, LYST, COMMD9, MBD4, ETV6, TMEM87A, RELT, FLJ30679, PDE6H,
FPR2, SLAMF8, CLEC12B, MOSPD3, VPS8, STAC3, VSIR, PRAM1, CCDC66, SLC39A11, RNF166, C2orf80, LOC100129104, SPIDR, CD93, TTTY12, KIR3DL2, VPS18, MCEMP1, MRPS25, RBPJ, LRRC4, SPI1, ZNF562, ISY1,
CEACAM8, SLC75A1, C9orf78, DNAJB7, CHCT1, SLX4IP, KIR3DL1, NCF4, OSTF1, PXK, OR14J1, TMEM94, JARID2, VSIG4, DISC1, FANCD2, ARHGAP9, CENPW, SLC35A1, CLEC4D, LCP2, IL17RA, SH3BP1, TFEC, RAB31,
OR8G1, RBM19, PNISR, PSMG4, SCAP, HOMER3, HPS1, RXRB, GPSM3, EAF2, MCTP1, OSBPL7, NOCT, BLTP2, MCM9, DLGAP3, LINC00320, MS4A3, M1AP, AP4B1, GRB2, GNB4, ENPP6, FAAP100, SENP6,
CYSLTR1, PGS1, RNASE2CP, CCDC43, GNG5, ZNF830, ASTE1, CEBPE, RASSF4, UBXN2B, C11orf21, ATG16L2, CHRM5, GPR160, DMXL2, RNASE2, COL23A1, CCDC28A, ZNF155, ZKSCAN7, GNAI2, ACP3, ZNF169, DENND3, ZNF445,
PCCA, MYOZ3, OGG1, POGLUT1, LOC100506858, CCDC15, ANKRD13D, CXorf38, POLR1H, STXBP5, TNRC18, PRTN3, RPAP2, SIRPB1, MYO1F, SNRK, SLC45A4, HMGCLL1, ANXA11, VCF1, TATDN2, THEMIS2, OR1A2, USP32, NEK4,
SLC38A12, ZBTB24, RFXAP, OR2B2, COIL, VPS13B, RASGRP4, PKD2L2, KRT10-AS1, LOXHD1, OAZ1, FOXO4, ADAMDEC1, MTRF1, LST1, ADCY4, LTC4S, EIF1B, NBN, IRAK3, VPS11, PLCH1, NCKAP1L, ARRB2, PNP,
CFD, TAS2R40, MLH1, SIGLEC17P, MGC12916, SEM1, TSHZ1, CYBB, PDSS2, CD200R1, MPO, TALDO1, MICU2, APAF1, PMCHL2, VAMP8, NME8, GTF3A, DACH1, GBP5, CISH, NOD1, UTP18, SAG, ARMH1,
IL6R, SLC14A2, AFG1L, ZNF621, GYG1, ZCWPW2, SETDB2, SPART-AS1, CEP162, LINC02873, ALAS1, UBXN8, NGLY1, PLEKHA2, MTO1, RSRC1, TSPAN32, RGS18, RPTOR, ANAPC13, MNDA, ATP8B4, SESN3, AGTRAP, GORASP1,
FLJ32255, ILDR2, WDPCP, ZNF234, M6PR, CTSG, AMER1, KIR2DL4, RRAGD, TEX30, TBC1D22B, LOC643201, OLIG1, PAK1IP1, RILPL2, NDUFB9, DGKG, YPEL2, WRN, PPP1R27, ARHGAP27P1, DEF6, CD300A, KRTAP17-1, ITGAM,
PTPN7, B4GALT5, TOGARAM2, RNASE3, RPS6KA1, CCDC174, DARS1, CLTC-IT1, THOC7, DKFZp451B082, CD244, EXOSC8, LOC100130815, KIAA0930, DOK3, CSTA, PROSER1, ZFYVE26, SYK, LTB4R, LAIR1, ZNF184, FKSG29, FITM1, SNX20,
SFT2D1, TOPBP1, GUCY2F, CST7, PER3P1, DELE1, MTIF3, CNBP, PPIH, CEBPA, HEMK1, CCDC22, ZNF710, TIPE2, PIKFYVE, C3AR1, CRBN, PIK3R5, REG1B, TSC22D4, SLC51A, DNAH6, GPALPP1, SPN, KRT77,
LOC285692, IKBKB, CD101, RAP2B, RASSF1, SHPRH, TAOK2, GCA, ZNF541, ZNF197, POLQ, LINC00307, DOK2, GALR1, CCDC88B, CMSS1, EIF2B5, DUSP21, DHX36, EMB, C1orf162, P2RY13, PEX26, SLC13A5, NKTR,
TAF11, SLA, LOC100505797, AOAH, TSPAN2, NUDT16, EZH1, CILP2, APOBR, KCNK4, CDK12, IL2RA, GPR84, COX7A2, ARHGAP27, NAA80, SERPINB8, HIF1AN, LOC100130264, NAA60, PCM1, ZNF788P, GTPBP8, HPGDS, RPA4,
RAB40C, TBC1D2B, EOGT, RBM5, PIM1, TNFAIP8, TRIM38, RALGAPA2, FYB1, NT5C2, CRTAM, STAR, RAB20, ELANE, PYHIN1, MKNK1, MGAM, CYB5R4, ZKSCAN4, USP15, GTF2H4, USF3, CLEC2B, ANKAR, WDR82,
MANBA, SCARNA17, JRK, PLEKHM1, APOL4, MAN2B1, MED30, MALRD1, PLCXD2, TAOK3, ANKRD55, MCM2, SIGLEC7, CCL23, MTMR6, CAT, MAPDA, N4BP2L2, LUC7L3, LSM3, SLC25A26, PARL, ARHGAP45, TRERF1, ANKRD19P,
PARVG, NUP210, CD300C, TMOD4, LOC284798, CPXM1, LOC285819, NCOA4, CR1, MPC1, ZBTB11, TGM5, ASAP1-IT1, CCNH, LILRB2, MRGPRX2, FGR, SHQ1, TYROBP, PSTPIP2, AKAP10, OSCAR, AK2, RASGRP2, CMC1,
TEPSIN, GFOD1, NFE2, GLRA2, PRG3, ST7-OT4, TMEM71, HTR1A, PDSS1, MTMR8, ARAP3, USP4, PARP8, HCK, CAMKK2, S100Z, VAMP1, CD33, NSMAF, BST1, RAD54L, EMILIN2, TAS2R4, LOC283887, ARHGAP15,
GNL3L, CAV3, MATK, MRTFA, DOT1L, LRCH4, MSRA, HEBP2, TAF3, ZGRF1, ITGB2, FAM13A-AS1, TAAR1, VN1R2, CCDC12, FAM124A, OR2K2, FHIT, MICU1, CACNB4, GPR32, LPAR4, DBF4B, RAB27A, SLC15A2,
ANKRD35, ZNF439, ITIH4, CWC22, TPP1, DOCK2, PRG2, DIAPH2, ARHGEF6, RSKR, ZNF417, DNAJC8, GATB, TOP2B, MS4A2, MIS18BP1, TRAPPC2L, ARRB1, SMC5, LARS2, BATF, AHSA2P, PPIP5K1, GGT5, FMO5,
SLC22A4, RHOG, MTF1, SLC8B1, CD69, R3HCC1, VAV1, FBXO25, EBLN2, HSH2D, ZNF44, ZNF211, CXXC1, NPM2, FAM209A, EHMT2, FBXO33

Low expression (258):
SNX13, ZNF507, GFPT1, SLC37A3, SLC35F6, ATG9A, MBTPS2, NANP, RIOX2, GPD1L, PF4, ARHGEF12, TTC14, PALS2, GARRE1, LINC00102, CSNK1G3, ZNF664, CRK, CCDC112, REEP3, GNPDA2, USP45, PHF6, FBXO3,
SMIM20, HEMGN, MTMR12, SLC19A4P, SNAPIN, GNPNAT1, SNX25, HSPA1B, NIPSNAP2, TULP4, ATP2A2, HLCS, PSPH, TANC1, CYSTM1, PON2, CLIC4, PBK, PRKAG1, NAXE, SRD5A1, NAPEPLD, CCDC160, DENND5B, SLC14A1,
SMIM15, MAGEF1, CCDC148, LOC400654, SESTD1, SAV1, CCDC92, SRD5A3, JADE3, HHAT, SAMD8, XIAP, PHLPP2, PLXNA1, OSGIN2, GARS1, GABRA3, TSPO2, ZNF84, DHCR24, USP53, ACVR2A, TMEM116, MAP2K1, SLC25A11,
FLJ32154, AQP7, ZSWIM6, ARHGAP5, CD59, ASAP2, ANXA5, KDELR2, WDR45, TRAV34, KLF2, GGH, TCAM1P, TET2, NT5DC2, WDR35, CTTNBP2NL, UGGT2, MAP3K20, FAM135A, IL26, TMED2, PHGDH, PTK2, IGHV3-72,
ZNF205, ZNF518A, MORF4L2, DAG1, YWHAE, PEX10, GPS2, KLHL27, S100A13, TMEM41B, BTG3, TMEM256, GNA11, KRT36, FAM177A1, EXT1, TUBB2A, WASF1, ZBTB8A, TSPAN6, EMX2OS, ZFAS1, DMWD, CCDC50, SNX6,
CCDC121, NIPSNAP1, CFAP126, TCTN1, PEMT, HACD3, BPHL, POGLUT2, SNX9, GMFB, DOCK9, KIF5B, ZFP64, REM1, MOCS3, FRMPD1, HOMER1, SLC25A4, TRIM32, DOCK6, KIAA1191, FBXO21, MYH16, AK1, STAU1,
COQ10B, TUBB3, RAG1, ZSCAN9, PSMB5, SHTN1, SUN1, CCDC107, MTX3, SLC2A8, ZBTB25, ZNF268, ZMYND11, DCTN2, IFT172, SNTB2, LIN7C, TRIO, PCP2, ARHGAP39, CISD1, ITCH, KIFBP, EXD2, ASNS,
ITSN1, JMY, COQ5, SETD7, ZNF286A, RAPH1, ADCY3, TMTC3, KCTD1, TAF10, PRB4, SOX4, TRUB1, TAF7, GNAS, PYGB, MYO6, CYP2R1, C1orf122, PPP1R3A, TSG101, TPM4, KHDRBS3, HNRNPLL, TBL2,
ZNF551, MPZL1, PURA, FAM220A, HERPUD1, PLAAT2, MBNL2, PCDHGA9, ARPC1A, AFF4, SEC23A, TMEM65, CYTH3, H2BC5, CRYBG3, DOLK, PRKCI, ID3, OSR2, TMEM179B, RHCG, RILPL1, LINC02877, ABCC4, SPAG7,
FTH1, YIPF6, TRIM59, ANKRD30BL, KIF13A, TSPAN3, IRF2BPL, SCO1, SGPP1, SNRNP27, ZNRF4, SMAD5, GAB1, SMAGP, SGSH, MANBAL, DDR1, DNAJB9, MIER3, RPRD1A, NAT14, AKR1C4, LAMC1, SIX4, CSRP2,
SHANK3, CCDC38, EEIG1, SSX1, TLE1, PLXNB2, MPRIP, TARS1

Gene set: AML193
